# cellular response to xenobiotic stimulus

Organism: Sus scrofa
Source: Gene Ontology annotations
Aspect: biological process
Evidence codes: IEA electronic annotation; ISS sequence or structural similarity

Any process that results in a change in state or activity of a cell (in terms of movement, secretion, enzyme production, gene expression, etc.) as a result of a stimulus from a xenobiotic, a compound foreign to the organism exposed to it. It may be synthesized by another organism (like ampicilin) or it can be a synthetic chemical.

Genes annotated directly (4):
- FBP1 (fructose-bisphosphatase 1): involved in, ISS; IEA
- HTR1B (5-hydroxytryptamine receptor 1B): involved in, IEA; ISS
- MEF2C (myocyte enhancer factor 2C): involved in, ISS
- PPM1F (protein phosphatase, Mg2+/Mn2+ dependent 1F): involved in, ISS; IEA

Genes annotated directly: involved in, IEA (13):
ACER2, CD69, CRHBP, GAS6, GDF1, GPLD1, KCNE2, KCNH2, KCNQ1, MYC, NKX3-1, PPM1E, WNK4

Further genes annotated to more specific terms (56):
- A0A286ZQC2
- A0A5G2R7F0
- A0A8W4FII9
- A0A8W4FMJ7
- ABHD10 (abhydrolase domain containing 10, depalmitoylase)
- AHR (aryl hydrocarbon receptor)
- AHRR (aryl hydrocarbon receptor repressor)
- AOX1 (aldehyde oxidase 1)
- BPHL (biphenyl hydrolase like)
- CBR1 (carbonyl reductase 1)
- CRYZ (crystallin zeta)
- CYP1A2 (cytochrome P450 family 1 subfamily A member 2)
- CYP1B1 (cytochrome P450 family 1 subfamily B member 1)
- CYP26A1 (cytochrome P450 family 26 subfamily A member 1)
- CYP26B1 (cytochrome P450 family 26 subfamily B member 1)
- CYP2B6B (cytochrome P450 family 2 subfamily B member 6B)
- CYP2C297 (cytochrome P450 family 2 subfamily C member 297)
- CYP2C301 (cytochrome P450 family 2 subfamily C member 301)
- CYP2C33 (cytochrome P450 family 2 subfamily C member 33)
- CYP2C42 (cytochrome P450 family 2 subfamily C member 42)
- CYP2D6 (cytochrome P450 family 2 subfamily D member 6)
- CYP2E1 (cytochrome P450 family 2 subfamily E member 1)
- CYP2F1 (cytochrome P450 family 2 subfamily F member 1)
- CYP2G2 (cytochrome P450 family 2 subfamily G member 2)
- CYP2J33 (cytochrome P450 family 2 subfamily J member 33)
- CYP2J34 (cytochrome P450 family 2 subfamily J member 34)
- CYP2J93 (cytochrome P450 family 2 subfamily J member 93)
- CYP2R1 (cytochrome P450 family 2 subfamily R member 1)
- CYP2U1 (cytochrome P450 family 2 subfamily U member 1)
- CYP2W1 (cytochrome P450 family 2 subfamily W member 1)
- CYP46A1 (cytochrome P450 family 46 subfamily A member 1)
- DPYD (dihydropyrimidine dehydrogenase)
- FMO2 (flavin containing dimethylaniline monoxygenase 2)
- FMO4 (flavin containing dimethylaniline monoxygenase 4)
- FMO5 (flavin containing dimethylaniline monoxygenase 5)
- GSTA1 (glutathione S-transferase alpha 1)
- GSTA4 (glutathione S-transferase alpha 4)
- GSTM3 (glutathione S-transferase mu 3)
- GSTO1 (glutathione S-transferase omega 1)
- GSTO2 (glutathione S-transferase omega 2)
- HEMK2 (HemK methyltransferase 2, ETF1 glutamine and histone H4 lysine)
- LOC100510917 (glutathione S-transferase A4)
- LOC100526118 (glutathione S-transferase A1)
- LOC100623616 (arylacetamide deacetylase)
- LOC100739741 (cytochrome P450 2C23-like)
- LOC110261221 (cytochrome P450 2J2)
- NR1I2 (nuclear receptor subfamily 1 group I member 2)
- NUDT15 (nudix hydrolase 15)
- PRKCE (protein kinase C epsilon)
- S100A12 (S100 calcium binding protein A12)
- SULT1B1 (sulfotransferase family 1B member 1)
- SULT1C3 (sulfotransferase family 1C member 3)
- SULT1C4 (sulfotransferase family 1C member 4)
- TPMT (thiopurine S-methyltransferase)
- UPP2 (uridine phosphorylase 2)
- VKORC1 (vitamin K epoxide reductase complex subunit 1)

Identifier: GO:0071466
Parent terms: is a response to xenobiotic stimulus; is a cellular response to chemical stimulus
Child terms with annotated genes: xenobiotic metabolic process (56)
